Organism: Escherichia coli K-12 MG1655
Source: iModulonDB, dataset modulome
Method: independent component analysis of an RNA expression compendium
Expression variance explained: 0.22%

Member genes:
- rhaM (b3901): L-rhamnose mutarotase [Carbohydrate transport and metabolism]
- rhaD (b3902): rhamnulose-1-phosphate aldolase [Carbohydrate transport and metabolism]
- rhaA (b3903): L-rhamnose isomerase [Carbohydrate transport and metabolism]
- rhaB (b3904): rhamnulokinase [Nucleotide transport and metabolism]
- rhaS (b3905): DNA-binding transcriptional activator RhaS [Transcription]
- rhaR (b3906): DNA-binding transcriptional activator RhaR [Transcription]
- rhaT (b3907): rhamnose/lyxose:H(+) symporter [Amino acid transport and metabolism]

iModulon: Rhamnose iModulon
Regulator: Crp+RhaS
Function: Rhamnose transport and catabolism
Category: Carbon Metabolism
Overlap with the known regulon: precision 86%, recall 100%
